Kinase: CAMK1D (calcium/calmodulin dependent protein kinase ID)
Species: Homo sapiens
Database: KEA3, ARCHS4.coexp library
Content: genes co-expressed with the kinase across public RNA-seq samples

Co-expressed genes (300):
ABCA2, ABR, ACSL6, ADAM11, ADAM22, ADCY1, ADGRB1, ADGRB2, ADGRL1, AGAP2, AK5, ANK2, ANKRD24, ANKS1B, APBA1, APBB1, APLP1, ARHGDIG, ARHGEF4, ARHGEF9, ARNT2, ASPNAT, ATP1A3, ATP2B2, ATP2B3,
ATP6V0A1, ATP8A2, ATP9A, B3GAT1, BRSK1, BRSK2, BSN, CA11, CABP1, CACNB4, CACNG3, CACNG7, CACNG8, CADM2, CADM3, CALM1, CALM3, CALN1, CAMK2A, CAMK2B, CAMK2G, CAMK2N1, CAMKK1, CAMKK2, CAMTA2,
CASKIN1, CBX7, CDH22, CDK5R1, CDK5R2, CEND1, CHD5, CHN1, CHRM1, CHST1, CLIP3, CLSTN1, CLSTN3, CNKSR2, CNTNAP1, CPLX1, CPLX2, CRACDL, CREG2, CRTC1, CTNND2, DDN, DGKZ, DIRAS1, DIRAS2,
DLG2, DLG4, DLGAP1, DLGAP3, DMTN, DNAJB2, DNAJC6, DNM1, DOCK3, DOK6, DUSP8, ELAVL3, ENO2, EPB41L1, FAIM2, FAM131A, FAM131B, FAM163B, FAM219A, FBXL16, FBXO41, FBXO44, FRMPD4, FRRS1L, GABBR1,
GABBR2, GABRD, GABRG2, GALNT9, GAS7, GDI1, GNAO1, GNG7, GPR162, GRIN1, GRIN2A, GRIN2B, GRM5, HCN2, HPCA, HPCAL4, HRH3, HSPA12A, IDS, IQSEC1, IQSEC2, IQSEC3, ITPK1, JPH3, JPH4,
KALRN, KBTBD11, KCNA1, KCNA2, KCNAB2, KCNB1, KCNC1, KCNH3, KCNJ4, KCNJ9, KCNQ2, KCNS1, KCNT1, KIAA0513, KIAA1549L, KIF1A, KIF3C, KIF5A, KIF5C, KNDC1, LGI3, LMTK1, LMTK3, LONRF2, LRRC4,
LRRC4B, LRTM2, LYNX1, MAP1A, MAP2, MAP3K10, MAPK8IP1, MAPK8IP2, MAPK8IP3, MAPRE3, MAPT, MBP, MCF2L, MGAT3, MGAT5B, MOBP, MPPED1, MTURN, MYO5A, MYT1L, NAP1L2, NAPB, NCDN, NCS1, NDFIP1,
NDRG2, NDRG4, NGEF, NMNAT2, NPTX1, NPTXR, NRGN, NRXN2, NSG2, NYAP1, OLFM1, OPCML, PACSIN1, PAK1, PALM, PANX2, PAQR6, PDE1B, PDE2A, PDXP, PDZD4, PEX5L, PGBD5, PHF24, PHYHIP,
PI4KA, PIANP, PIP5K1C, PITPNM3, PKD1, PLCB1, PLEKHB1, PNCK, PNMA2, PNMA8B, PPFIA3, PPFIA4, PPP1R16B, PPP1R9B, PPP2R2C, PPP3R1, PREPL, PRKAR1B, PRKCB, PRKCG, PRRT1, PRRT2, PSD, PSD3, PTK2B,
PTPN5, R3HDM1, RAB11FIP4, RAB3A, RAB6B, RAP1GAP, RAPGEF4, RAPGEF5, RASD2, RASGRF1, RBFOX1, RBFOX3, RIMS3, RNF112, RNF157, RPH3A, RUNDC3A, SCAMP5, SCN2A, SCN2B, SCN3B, SCN4B, SEPTIN3, SEPTIN5, SH3GL2,
SHANK1, SHC3, SIRPA, SLC12A5, SLC17A7, SLC25A23, SLC6A17, SLC8A2, SMIM10L2A, SNAP25, SNAP91, SNCB, SNPH, SOWAHA, SPOCK2, SPTAN1, SPTBN2, SPTBN4, SRCIN1, STMN3, STX1B, STXBP1, SULT4A1, SV2A, SV2B,
SVOP, SYN1, SYN2, SYNGR1, SYP, SYT11, TAFA5, TEF, THRA, TLE5, TMEM130, TMEM151A, TMEM151B, TMEM59L, TMOD2, TNK2, TPPP, TTBK1, TUBB4A, UNC13A, UNC5A, VAMP2, VSNL1, ZBTB18, ZNF365
